# miRNA processing

Organism: Gallus gallus
Source: Gene Ontology annotations
Aspect: biological process
Evidence codes: IBA biological aspect of ancestor; IEA electronic annotation

A process leading to the generation of a functional miRNA. Includes the cleavage of stem-loop RNA precursors into microRNAs (miRNAs). miRNAs are a class of small RNAs that primarily silence genes by blocking the translation of mRNA transcripts into protein, or by increasing the degradation of non-protein-coding RNA transcripts.

Genes annotated directly (1):
- PUM1 (pumilio RNA binding family member 1): involved in, IBA

Genes annotated directly: involved in, IEA (9):
- AGO1 (argonaute 1, RISC catalytic component)
- AGO2 (argonaute 2, RISC catalytic component)
- AGO3 (argonaute 3, RISC catalytic component)
- AGO4 (argonaute 4, RISC catalytic component)
- DICER1 (dicer 1, ribonuclease III)
- DROSHA (drosha ribonuclease III)
- SNIP1 (Smad nuclear interacting protein 1)
- TARBP2 (TARBP2, RISC loading complex RNA binding subunit)
- TRIM71 (tripartite motif containing 71)

Genes annotated directly: involved in, IBA; IEA (4):
SPOUT1 A0A8V0YJ04 PUM2 ZC3H7A

Further genes annotated to more specific terms (10):
BCDIN3D, DDX5, DGCR8, LIN28A, LIN28B, METTL3, PUS10, SRSF3, ZCCHC11, ZCCHC6

Identifier: GO:0035196
Synonyms: gene silencing by miRNA, production of miRNAs; microRNA biogenesis; microRNA processing; microRNA-mediated gene silencing, production of microRNAs; miRNA maturation; miRNA-mediated gene silencing, production of miRNAs
Parent terms: is a regulatory ncRNA processing
Child terms with annotated genes: primary miRNA processing (6); pre-miRNA processing (12)
